# transferase activity, transferring one-carbon groups

Organism: Aspergillus nidulans FGSC A4
Source: Gene Ontology annotations
Aspect: molecular function
Evidence codes: IEA electronic annotation

Catalysis of the transfer of a one-carbon group from one compound (donor) to another (acceptor).

Genes annotated directly (1):
- ANIA_07028 (uncharacterized protein): enables, IEA

Further genes annotated to more specific terms (157):
ANIA_01313, ANIA_04625, ANIA_03600, laeA, trm10, ppm2, ANIA_06568, ANIA_05738, ANIA_02759, ANIA_10940, ANIA_05019, ANIA_05998, ANIA_10721, ANIA_05285, ANIA_01203, cicE, ANIA_02165, ANIA_06402, ANIA_10021, ANIA_07490, ANIA_00757, ANIA_07819, ANIA_06162, ANIA_05871, ANIA_04764,
panB, ANIA_00130, ANIA_01566, trm44, ANIA_03313, ANIA_10829, ANIA_07340, ANIA_03996, ANIA_06041, ANIA_10884, ANIA_00134, ANIA_08569, ANIA_00865, ANIA_02207, ANIA_10212, ANIA_09406, ANIA_10753, choA, ANIA_11151, ANIA_03378, rmtA, ANIA_00288, ANIA_10745, ANIA_05789, ANIA_03038,
ANIA_10974, ANIA_06094, ANIA_03556, ANIA_08833, ANIA_04541, set2, ANIA_07175, ANIA_02609, ANIA_05630, ANIA_05415, ANIA_08855, ANIA_02104, abd1, ANIA_03603, ANIA_01751, ANIA_08531, ANIA_03851, ANIA_08960, ANIA_00219, ppm1, ANIA_00761, ANIA_06952, ANIA_02398, rmt2, ANIA_02557,
ANIA_08849, ANIA_07264, ANIA_01614, ANIA_07852, ANIA_06638, ANIA_07933, ANIA_04974, ANIA_03058, ANIA_03096, ANIA_05539, ANIA_04543, pyrABCN, trm8, trm61, asqD, ANIA_08073, ANIA_00625, ANIA_00745, ANIA_10964, clrD, trm5, spb1, ANIA_03717, ANIA_05091, ANIA_07375,
ANIA_10915, ANIA_05874, AN0656, ANIA_06945, ANIA_06013, ANIA_01198, ANIA_01999, ANIA_06121, ANIA_01743, efm7, EFM6, ANIA_08945, ANIA_10134, P9WEP8, erg6, ANIA_05119, mpt, ANIA_10889, ANIA_05688, asqK, ANIA_10583, ANIA_03537, ANIA_06076, ANIA_04443, ANIA_09098,
ANIA_01957, ANIA_06713, ANIA_04918, ANIA_07758, ANIA_04663, ANIA_10909, ANIA_11095, ANIA_10189, ANIA_02190, dph5, asqN, ANIA_04008, ANIA_09399, ANIA_05416, ANIA_04464, dot1, ANIA_04774, argB, set1, ANIA_06749, ANIA_00141, ANIA_04613, ANIA_02405, set9, ANIA_01445,
ANIA_10450, ANIA_04587, choC, ANIA_03464, ANIA_03236, ANIA_00690, ANIA_00808

Identifier: GO:0016741
Parent terms: is a transferase activity
Child terms with annotated genes: methyltransferase activity (149); hydroxymethyl-, formyl- and related transferase activity (7); carboxyl- or carbamoyltransferase activity (2)
